GO0008091 spectrin
Homo sapiens, miEAA, miRWalk GO mature

microRNAs (34):
hsa-let-7a-5p, hsa-let-7b-5p, hsa-let-7e-5p, hsa-let-7f-5p, hsa-miR-1-3p, hsa-miR-10a-5p, hsa-miR-1229-3p, hsa-miR-124-3p, hsa-miR-1301-3p, hsa-miR-148b-3p, hsa-miR-155-5p, hsa-miR-16-5p, hsa-miR-17-5p, hsa-miR-192-5p, hsa-miR-193b-3p, hsa-miR-195-5p, hsa-miR-215-5p, hsa-miR-222-3p, hsa-miR-26a-5p, hsa-miR-320a-3p, hsa-miR-320b, hsa-miR-330-5p, hsa-miR-331-3p, hsa-miR-335-5p, hsa-miR-342-3p,
hsa-miR-34a-5p, hsa-miR-423-3p, hsa-miR-423-5p, hsa-miR-589-3p, hsa-miR-615-3p, hsa-miR-877-3p, hsa-miR-9-5p, hsa-miR-93-3p, hsa-miR-93-5p
